Organism: Homo sapiens
Source: Probes & Drugs

Targets (5):
- CYP2A6 (cytochrome P450 family 2 subfamily A member 6): biochemical pActivity 6.13
- CYP2B6 (cytochrome P450 family 2 subfamily B member 6): biochemical pActivity 4.32
- CYP2C19 (cytochrome P450 family 2 subfamily C member 19): biochemical pActivity 4.56
- CYP2C9 (cytochrome P450 family 2 subfamily C member 9): biochemical pActivity 4.84
- CYP2E1 (cytochrome P450 family 2 subfamily E member 1): biochemical pActivity 4.41

Compound: PD129407
